microRNA set: epithelial cell proliferation involved in salivary gland morphogenesis (GO:0060664)
Species: Homo sapiens
Database: miEAA, GO Annotations indirect mature

microRNAs (9):
- hsa-miR-92a-3p
- hsa-miR-125b-5p
- hsa-miR-155-5p
- hsa-miR-19b-1-5p
- hsa-miR-1-3p
- hsa-miR-186-5p
- hsa-miR-215-5p
- hsa-miR-192-5p
- hsa-miR-378b
